Set: DOPAMINE HYDROCHLORIDE
Species: Homo sapiens
Database: Harmonizome dataset DGIdb Drug Targets 2026
Link: https://dgidb.org/results?searchType=drug&searchTerms=DOPAMINE HYDROCHLORIDE
Set type: drug
Association: protein-drug associations by data aggregation and curation
Measurement: association by data aggregation

Genes (10):
- GFER (growth factor, augmenter of liver regeneration)
- GAA (alpha glucosidase)
- DRD3 (dopamine receptor D3)
- ADRB1 (adrenoceptor beta 1)
- APEX1 (apurinic/apyrimidinic endodeoxyribonuclease 1)
- CBX1 (chromobox 1)
- KDM4E (lysine demethylase 4E)
- KDM4A (lysine demethylase 4A)
- NFE2L2 (NFE2 like bZIP transcription factor 2)
- EHMT2 (euchromatic histone lysine methyltransferase 2)
